positive regulation of kidney smooth muscle cell differentiation (GO:2000358)
Mus musculus, miEAA, GO Annotations indirect mature

microRNAs (11):
mmu-miR-126a-5p, mmu-miR-17-5p, mmu-miR-410-3p, mmu-miR-1912-3p, mmu-miR-669a-3p, mmu-miR-210-3p, mmu-miR-425-5p, mmu-miR-669o-3p, mmu-miR-669a-3-3p, mmu-miR-344e-3p, mmu-miR-344d-3p
